protein-containing complex localization (GO:0031503)
Homo sapiens, miEAA, GO Annotations indirect mature

microRNAs (323):
hsa-miR-6749-3p, hsa-miR-3126-5p, hsa-miR-1913, hsa-miR-7854-3p, hsa-miR-7108-5p, hsa-miR-6733-5p, hsa-miR-491-5p, hsa-miR-3660, hsa-miR-936, hsa-miR-210-5p, hsa-miR-3609, hsa-miR-502-5p, hsa-miR-548ae-5p, hsa-miR-205-5p, hsa-miR-548bb-5p, hsa-miR-4636, hsa-miR-548av-5p, hsa-miR-8064, hsa-miR-3677-5p, hsa-miR-3664-3p, hsa-miR-548ar-5p, hsa-miR-6754-5p, hsa-miR-6875-3p, hsa-miR-510-5p, hsa-miR-21-5p,
hsa-miR-519d-3p, hsa-miR-517c-3p, hsa-miR-4756-5p, hsa-miR-301b-3p, hsa-miR-4768-3p, hsa-miR-6892-5p, hsa-miR-92a-3p, hsa-miR-548i, hsa-miR-636, hsa-miR-527, hsa-miR-519c-3p, hsa-miR-4747-5p, hsa-miR-3616-5p, hsa-miR-3189-3p, hsa-miR-6511b-3p, hsa-miR-5706, hsa-miR-6515-5p, hsa-miR-3943, hsa-miR-548b-5p, hsa-miR-106a-5p, hsa-miR-6739-5p, hsa-miR-4632-5p, hsa-miR-1233-3p, hsa-miR-503-5p, hsa-miR-548w,
hsa-miR-1266-5p, hsa-miR-4536-3p, hsa-miR-33a-3p, hsa-miR-548as-5p, hsa-miR-517a-3p, hsa-miR-486-3p, hsa-miR-4778-5p, hsa-miR-6508-5p, hsa-miR-1910-3p, hsa-miR-185-5p, hsa-miR-3173-3p, hsa-miR-30a-5p, hsa-miR-15a-5p, hsa-miR-708-5p, hsa-miR-6891-5p, hsa-miR-4797-5p, hsa-miR-658, hsa-miR-4297, hsa-miR-7845-5p, hsa-miR-195-5p, hsa-miR-615-3p, hsa-miR-19b-3p, hsa-miR-1301-3p, hsa-miR-3160-5p, hsa-miR-1911-5p,
hsa-miR-548am-5p, hsa-miR-30d-5p, hsa-miR-203a-3p, hsa-miR-32-5p, hsa-miR-4469, hsa-miR-4677-3p, hsa-miR-26b-5p, hsa-miR-6797-5p, hsa-miR-603, hsa-miR-135b-5p, hsa-miR-484, hsa-miR-454-3p, hsa-miR-517b-3p, hsa-miR-4270, hsa-miR-4775, hsa-miR-4766-5p, hsa-miR-3179, hsa-miR-92b-3p, hsa-miR-6742-5p, hsa-miR-204-5p, hsa-miR-16-5p, hsa-miR-4524b-3p, hsa-miR-25-3p, hsa-miR-5680, hsa-miR-4441,
hsa-miR-26a-1-3p, hsa-miR-101-3p, hsa-miR-4739, hsa-miR-4679, hsa-miR-6862-3p, hsa-miR-4778-3p, hsa-miR-1244, hsa-miR-2467-3p, hsa-miR-376a-3p, hsa-miR-1207-5p, hsa-miR-1229-3p, hsa-miR-148b-5p, hsa-miR-6890-3p, hsa-miR-3919, hsa-miR-1299, hsa-miR-6796-5p, hsa-miR-17-5p, hsa-miR-4526, hsa-miR-6735-3p, hsa-miR-1249-5p, hsa-miR-6884-5p, hsa-miR-20a-5p, hsa-miR-6818-5p, hsa-miR-1225-3p, hsa-miR-4795-5p,
hsa-miR-4295, hsa-miR-4533, hsa-miR-548aq-5p, hsa-miR-590-5p, hsa-miR-3202, hsa-miR-106b-5p, hsa-miR-548ab, hsa-miR-107, hsa-miR-548c-5p, hsa-miR-214-3p, hsa-miR-4763-3p, hsa-miR-374b-3p, hsa-miR-335-5p, hsa-miR-3646, hsa-miR-4518, hsa-miR-552-3p, hsa-miR-6838-5p, hsa-miR-130b-3p, hsa-miR-4476, hsa-miR-6792-3p, hsa-miR-6768-5p, hsa-miR-765, hsa-miR-7846-3p, hsa-miR-192-5p, hsa-miR-1237-5p,
hsa-miR-6876-5p, hsa-miR-9-3p, hsa-miR-4524a-5p, hsa-miR-6792-5p, hsa-miR-4433a-3p, hsa-miR-4779, hsa-miR-149-5p, hsa-miR-609, hsa-miR-4697-5p, hsa-miR-8080, hsa-miR-519b-3p, hsa-miR-3652, hsa-miR-122-5p, hsa-miR-6165, hsa-miR-19a-3p, hsa-miR-217-5p, hsa-miR-4782-5p, hsa-miR-450a-1-3p, hsa-miR-1247-3p, hsa-miR-3151-5p, hsa-miR-6741-5p, hsa-miR-8485, hsa-miR-6880-5p, hsa-miR-3662, hsa-miR-4487,
hsa-miR-559, hsa-miR-4490, hsa-miR-4455, hsa-miR-4430, hsa-miR-4668-5p, hsa-miR-135a-5p, hsa-miR-3973, hsa-miR-548d-5p, hsa-miR-548h-5p, hsa-let-7b-5p, hsa-miR-644a, hsa-miR-548j-5p, hsa-miR-766-5p, hsa-miR-6730-3p, hsa-miR-6879-5p, hsa-miR-4524b-5p, hsa-miR-548k, hsa-miR-93-5p, hsa-miR-520g-3p, hsa-miR-30e-5p, hsa-miR-10a-5p, hsa-miR-30c-5p, hsa-miR-4716-5p, hsa-miR-526b-3p, hsa-miR-150-5p,
hsa-miR-6089, hsa-miR-328-3p, hsa-miR-663b, hsa-miR-6825-5p, hsa-miR-1262, hsa-miR-6846-5p, hsa-miR-7106-3p, hsa-miR-6772-5p, hsa-miR-4749-3p, hsa-miR-1226-3p, hsa-miR-548l, hsa-miR-3622a-3p, hsa-miR-30b-5p, hsa-miR-6765-3p, hsa-miR-6511a-3p, hsa-miR-29b-2-5p, hsa-miR-423-3p, hsa-miR-548at-5p, hsa-miR-1257, hsa-miR-103a-3p, hsa-miR-301a-3p, hsa-miR-548ah-5p, hsa-miR-4294, hsa-miR-6735-5p, hsa-miR-8054,
hsa-miR-6736-5p, hsa-miR-4639-5p, hsa-miR-2053, hsa-miR-222-3p, hsa-miR-5589-3p, hsa-miR-3153, hsa-miR-6875-5p, hsa-miR-548o-3p, hsa-miR-216a-5p, hsa-miR-504-3p, hsa-miR-4311, hsa-miR-329-3p, hsa-miR-548ay-5p, hsa-miR-548e-5p, hsa-miR-2113, hsa-miR-324-3p, hsa-miR-548au-5p, hsa-miR-20b-5p, hsa-miR-6848-5p, hsa-miR-4701-3p, hsa-miR-6784-3p, hsa-miR-4257, hsa-miR-548o-5p, hsa-miR-4488, hsa-miR-4447,
hsa-miR-1180-3p, hsa-miR-4796-3p, hsa-miR-362-3p, hsa-miR-516b-5p, hsa-miR-6077, hsa-miR-424-5p, hsa-miR-7106-5p, hsa-miR-544a, hsa-miR-26a-2-3p, hsa-miR-519a-3p, hsa-miR-6511a-5p, hsa-miR-3666, hsa-miR-643, hsa-miR-8067, hsa-miR-497-5p, hsa-miR-7843-5p, hsa-miR-548ad-5p, hsa-miR-18a-5p, hsa-miR-9500, hsa-miR-1323, hsa-miR-130a-3p, hsa-miR-548ak, hsa-miR-98-5p, hsa-miR-425-5p, hsa-miR-548a-5p,
hsa-miR-6810-3p, hsa-miR-4717-3p, hsa-miR-4475, hsa-miR-548ap-5p, hsa-miR-1321, hsa-miR-3622b-3p, hsa-miR-4422, hsa-miR-6719-3p, hsa-miR-6801-3p, hsa-miR-5581-5p, hsa-miR-218-5p, hsa-miR-6847-5p, hsa-miR-3119, hsa-miR-186-5p, hsa-miR-573, hsa-miR-184, hsa-miR-4703-3p, hsa-miR-1252-3p, hsa-miR-100-5p, hsa-miR-212-5p, hsa-miR-6081, hsa-miR-3622b-5p, hsa-miR-873-5p, hsa-miR-1248, hsa-miR-1827,
hsa-miR-542-3p, hsa-miR-5196-5p, hsa-miR-646, hsa-miR-518a-5p, hsa-miR-34a-5p, hsa-miR-4436b-3p, hsa-miR-494-3p, hsa-miR-3613-3p, hsa-miR-6721-5p, hsa-miR-485-5p, hsa-miR-545-3p, hsa-miR-6874-3p, hsa-miR-548y, hsa-miR-15b-5p, hsa-miR-3148, hsa-miR-4691-5p, hsa-miR-210-3p, hsa-miR-4472, hsa-miR-3944-5p, hsa-miR-183-5p, hsa-miR-595, hsa-miR-3940-3p, hsa-miR-3135b
